Organism: Mus musculus
Source: miEAA, GO Annotations indirect mature

microRNAs (1):
mmu-miR-301b-3p

microRNA set: positive regulation of T cell mediated immunity (GO:0002711)
